Relations of Homo sapiens CACNA1H in MSigDB transcription factor motif sets, through Pathway Commons

CACNA1H has its expression controlled by FOXA2; MSX1; MYOD1; REPIN1; TCF3.